# TTN-AS1 (TTN antisense RNA 1)

Organism: Homo sapiens
Source: LncTarD

Positively regulated targets (16):
- CDK5 (cyclin dependent kinase 5): Lung adenocarcinoma, ceRNA(miR-142-5p), cell proliferation(+);cell migration(+);cell invasion(+);cell growth(+);epithelial to mesenchymal transition(+); PMID 31363080
- CDKN1A (cyclin dependent kinase inhibitor 1A): Large intestine cancer, radiosensitivity;apoptosis process(-); PMID 32749739
- Cyclin D1: Clear cell renal cell carcinoma, ceRNA(miR-195), cell proliferation(+);cell cycle(+);cancer progression(+); PMID 32440207
- Cyclin E1: Hepatocellular carcinoma, ceRNA(miR-16-5p), PTEN/AKT signaling pathway(-);chemoresistance(+); PMID 33378944
- ELAVL1 (ELAV like RNA binding protein 1): Esophagus squamous cell carcinoma, cell invasion(+);epithelial to mesenchymal transition(+); PMID 29101304, 30223861
- FSCN1 (fascin actin-bundling protein 1): Esophagus squamous cell carcinoma, ceRNA(miR-133b), cell invasion(+);epithelial to mesenchymal transition(+); PMID 29101304, 30223861
- HMGA1 (high mobility group AT-hook 1): Gallbladder cancer, ceRNA(miR-107), cancer progression(+); PMID 34090483
- KLF15 (KLF transcription factor 15): Colorectal cancer, ceRNA(miR-376a-3p), cell proliferation(+);cell invasion(+);apoptosis process(-); PMID 31610194
- MBTD1 (mbt domain containing 1): Osteosarcoma, ceRNA(miR-134-5p), apoptosis process(-);cell growth(+);chemoresistance(+);; PMID 31600142
- Neuropilin-1: Cholangiocarcinoma, ceRNA(miR-320a), cell migration(+);cell proliferation(+); PMID 32801339
- PAK3 (p21 (RAC1) activated kinase 3): Large intestine cancer, ceRNA(miR-134-5p), radiosensitivity;apoptosis process(-); PMID 32749739
- ROCK2 (Rho associated coiled-coil containing protein kinase 2): Ovarian cancer, ceRNA(miR-139-5p), tumorigenesis(+); PMID 32006899
- SFN (stratifin): Cholangiocarcinoma, ceRNA(miR-513a-5p), cell proliferation(+);cell migration(+);; PMID 34903127
- SNAI1 (snail family transcriptional repressor 1): Esophagus squamous cell carcinoma, ceRNA(miR-133b), cell invasion(+);epithelial to mesenchymal transition(+); PMID 29101304, 30223861
- ZEB1 (zinc finger E-box binding homeobox 1): Lung adenocarcinoma, ceRNA(miR-4677-3p), cell proliferation(+);cell invasion(+);cell migration(+);epithelial to mesenchymal transition(+); PMID 31173403
- ZNRF2 (zinc and ring finger 2): Papillary thyroid carcinoma, ceRNA(miR-153-3p), cell proliferation(+);cell migration(+);cell invasion(+);epithelial to mesenchymal transition(+);PI3K/AKT/mTOR signaling pathway(+); PMID 30811764

Negatively regulated targets (4):
- miR-193a-5p: Prostate cancer, sponge, cell proliferation(+);apoptosis process(-); PMID 31599406
- miR-376b-3p: Gastric cancer, sponge, apoptosis process(-);cell proliferation(+);cell migration(+);cell invasion(+); PMID 30943745
- miR-4677-3p: Lung adenocarcinoma, sponge, cell proliferation(+);cell invasion(+);cell migration(+);epithelial to mesenchymal transition(+); PMID 31173403
- PTEN (phosphatase and tensin homolog): Lung adenocarcinoma, RNA stability;interact with protein, cancer progression(+);PI3K/AKT signaling pathway(+); PMID 31027732
